Gene set: tor
Species: Homo sapiens
Database: Harmonizome dataset GeneRIF Biological Term Annotations
Set type: biological term
Association: gene-biological term associations from literature-supported statements describing functions of genes
Measurement: association by literature curation

Genes (11):
RHEBP1, WEE1, TSC1, RPTOR, TSC2, MTOR, MAF1, EIF4EBP1, RICTOR, AKT1, RHEB
